Organism: Xenopus laevis
Source: Alliance of Genome Resources disease annotations
Evidence codes: IEA electronic annotation

Associated genes (1):
- mad1l1.L (mitotic arrest deficient 1 like 1 L homeolog): implicated via orthology, IEA based on MAD1L1 (Hsa)

Disease: mosaic variegated aneuploidy syndrome 7 with inflammation and tumor predisposition
A mosaic variegated aneuploidy syndrome that is characterized by increased susceptibility to benign and malignant neoplasms beginning in early childhood that has material basis in compound heterozygous mutation in the MAD1L1 gene on chromosome 7p22.
Identifier: DOID:0060982
Synonyms: mosaic variegated aneuploidy syndrome 7; MVA7
Parent terms: is a mosaic variegated aneuploidy syndrome; is a Tumor Predisposition Syndrome
